Organism: Mus musculus
Source: Alliance of Genome Resources curated wild-type expression
Aspect: anatomical structure

Genes expressed here (8):
- Adam11 (a disintegrin and metallopeptidase domain 11): (TS28, RNA in situ) PMID:12088751
- Adcy8 (adenylate cyclase 8): (TS28, RNA in situ) PMID:15844169
- Cntn6 (contactin 6): (TS27, RNA in situ) PMID:10717476; (TS28, RNA in situ) PMID:10717476
- Dmrtb1 (DMRT-like family B with proline-rich C-terminal, 1): (TS28, RNA in situ) PMID:41630050
- Gad2 (glutamic acid decarboxylase 2): (TS28, RNA in situ) PMID:33055197
- Med1 (mediator complex subunit 1): (TS28, RNA in situ) PMID:12270043
- Nmb (neuromedin B): (TS28, RNA in situ) PMID:33055197
- Sv2a (synaptic vesicle glycoprotein 2a): (TS27, immunohistochemistry) PMID:23937191; (TS28, immunohistochemistry) PMID:23937191

Structure: dorsal tegmental nucleus
Identifier: EMAPA:35294
Parent terms: is a brainstem nucleus; part of midbrain tegmentum
